FOSB (FosB proto-oncogene, AP-1 transcription factor subunit) (part 2 of 2)
Homo sapiens, GTRD 20.06

Method: at least one ChIP-seq meta-cluster of the factor in the promoter, -1000 to +100 bp from the transcription start site

Bound genes, continued:
GTF3C1, GTPBP2, GTPBP3, GTPBP4, GTSF1, GTSF1L, GUCY2GP, GUSB, GYS1, GZF1, GZMB, H2BC15, H3-3B, H4C2, H4C3, H4C8, HAGHL, HAUS4, HAUS8, HBP1, HCG11, HCG18, HCG25, HCG27, HCP5,
HCRT, HDAC1, HDAC3, HDAC5, HDAC7, HDDC2, HDGF, HDGFL3, HDLBP, HEATR5A, HECA, HECW2, HELQ, HELZ, HEMGN, HERC3, HERPUD2, HERPUD2-AS1, HES2, HES4, HEXB, HGD, HGS, HGSNAT, HIBCH,
HIGD2A, HILPDA, HILPDA-AS1, HINT3, HIRA, HIRIP3, HIVEP3, HJURP, HK1, HKDC1, HLA-A, HLA-DMA, HLA-DPB1, HLA-DPB2, HLA-G, HM13, HMBS, HMGB1, HMGB1P50, HMGXB3, HNF4A, HNF4A-AS1, HNRNPH1, HOMER1, HOXB9,
HOXC10, HPS5, HR, HSCB, HSD17B11, HSD52, HSF1, HSP90AB1, HSPA9, HSPB7, HSPBAP1, HTATIP2, HTT, IBA57-DT, IBTK, ICAM2, ID1, IDI2-AS1, IDS, IER3, IFI16, IFIT2, IFNGR1, IFRD1, IFT122,
IFT38, IFT46, IFT57, IFT88, IGF1R, IGF2BP2, IGF2BP3, IGFBP6, IGLV1-47, IGLV1-51, IGLV10-54, IGLV3-22, IGLV3-32, IGLV9-49, IGLVI-70, IKBKB-DT, IKBKE, IKBKG, IKZF1, IL10, IL10RA, IL11RA, IL15RA, IL17RC, IL18RAP,
IL19, IL1A, IL1R1, IL21R, IL23A, IL31RA, IL33R, IL4I1, IL4R, IL6R, ILK, ILRUN, ILRUN-AS1, ING1, INHA, INHBE, INO80E, INPP5B, INSIG1, INSIG2, INTS11, INTS2, INTS3, INTS4, IPO5,
IQCH, IQCH-AS1, IQCN, IQGAP2, IQSEC3, IRF2BP2, IRF9, IRX4, ISCA1, ISG15, ISG20L2, IST1, ITFG2, ITGA3, ITGA5, ITGA9-AS1, ITGAX, ITGB1, ITGB1BP2, ITM2C, ITPKC, ITPR1, ITPR2, ITSN1, IVNS1ABP,
JADE2, JAK2, JAZF1, JMJD1C, JOSD1, JOSD2, JRK, JUNB, KANSL3, KARS1, KATNBL1, KATNIP, KBTBD2, KBTBD6, KBTBD6-DT, KBTBD7, KBTBD8, KCNAB1, KCNH2, KCNIP2, KCNK1, KCNMB3, KCNN4, KCNQ2, KCP,
KCTD10, KCTD20, KDELR3, KDM1A, KDM4B, KDSR-DT, KEAP1, KHDRBS3, KHK, KIAA0319, KIAA0319L, KIAA0930, KIAA1217, KICS2, KIF1B, KIF21B, KIF2C, KIFC3, KLC1, KLC4, KLF4, KLF6, KLHDC10, KLHDC3, KLHDC8A,
KLHDC8B, KLHL12, KLHL2, KLHL21, KLK10, KLK8, KLKP1, KPNA2, KPNA4, KPNA7, KRABD3, KRCC1, KRT15, KRT18, KRT7, KRT78, KRT8, KRT80, KRTAP2-4, KRTAP4-2, KRTCAP3, KSR1, KXD1, KYAT1, KYAT3,
L3MBTL3, L3MBTL4-AS1, LAG3, LAMA2, LAMB1, LAMB3, LAMC1, LAMC2, LAMTOR1, LAMTOR4, LAMTOR5, LAMTOR5-AS1, LAPTM4B, LARP1, LARS1, LAT, LATS1, LBX2, LCA5, LCA5L, LCIIAR, LCT-AS1, LDAF1, LDB2, LDHA,
LDLRAD1, LDLRAD3, LDLRAP1, LEKR1, LEMD1, LENEP, LENG8, LETM2, LETMD1, LGALS12, LGALS3, LGALSL, LHX6, LIF-AS2, LIG1, LIMK1, LIMS1, LINC00174, LINC00184, LINC00240, LINC00339, LINC00426, LINC00460, LINC00484, LINC00501,
LINC00520, LINC00607, LINC00656, LINC00662, LINC00896, LINC00958, LINC00964, LINC00973, LINC01010, LINC01144, LINC01215, LINC01234, LINC01258, LINC01270, LINC01271, LINC01275, LINC01283, LINC01348, LINC01366, LINC01411, LINC01433, LINC01451, LINC01484, LINC01485, LINC01502,
LINC01513, LINC01537, LINC01585, LINC01629, LINC01635, LINC01637, LINC01762, LINC01778, LINC01823, LINC01895, LINC01910, LINC02009, LINC02014, LINC02015, LINC02026, LINC02029, LINC02056, LINC02093, LINC02139, LINC02243, LINC02257, LINC02274, LINC02395, LINC02476, LINC02541,
LINC02547, LINC02579, LINC02608, LINC02615, LINC02652, LINC02709, LINC02815, LINC02863, LINC02898, LINC02941, LINC02954, LINC02985, LINC02987, LINC03011, LINC03140, LINGO1-AS1, LINGO3, LLGL2, LMAN1L, LMNA, LMNB1, LMO2, LMTK1, LNC-LBCS, LNCATV,
LNPK, LNX2, LOC100128052, LOC100128059, LOC100130357, LOC100287148, LOC100288416, LOC100418723, LOC100419318, LOC100420247, LOC100421259, LOC100996660, LOC101927018, LOC101927413, LOC101927588, LOC101928093, LOC101928525, LOC101928894, LOC101928924, LOC101929269, LOC101929566, LOC102723701, LOC102723834, LOC105369306, LOC105369908,
LOC105370024, LOC105370047, LOC105370764, LOC105370777, LOC105370792, LOC105371508, LOC105372430, LOC105372738, LOC105372988, LOC105373418, LOC105373496, LOC105373888, LOC105374780, LOC105375523, LOC105375743, LOC105378933, LOC105379327, LOC107984195, LOC107984948, LOC124900179, LOC124900212, LOC124900268, LOC124900275, LOC124900414, LOC124900476,
LOC124900632, LOC124900886, LOC124901409, LOC124901990, LOC124902629, LOC124903418, LOC124903420, LOC124903422, LOC124903523, LOC124904686, LOC124905013, LOC124905119, LOC124905134, LOC124906140, LOC124906348, LOC127814295, LOC284788, LOC388282, LOC389602, LOC390332, LOC613206, LONRF1, LONRF3, LPXN, LRBA,
LRCH4, LRP1, LRP11-AS1, LRP5, LRRC2, LRRC41, LRRC46, LRRC59, LRRC7, LRRC8A, LRRC8B, LRRC8E, LRRFIP2, LSM10, LSM14A, LSM4, LSP1, LSR, LTA4H, LTAP1, LTBP1, LTBP4, LUCAT1, LUZP1, LY6G6C,
LY6K, LYAR, LYPLA2, LYVE1, LYZL6, LZTFL1, MAB21L3, MACF1, MAD1L1, MAD2L2, MAFF, MAFK, MAJIN, MALAT1, MAML2, MAN2A2, MAP1S, MAP2K5, MAP3K20, MAP3K4, MAP3K5-AS1, MAP3K7, MAP3K7CL, MAP3K8, MAP4,
MAP4K3-DT, MAP7D1, MAP7D3, MAPK13, MAPK3, MAPK6, MAPK6-DT, MAPK8IP1, MAPRE2, MARCHF3, MARF1, MARK2, MARS1, MAST1, MAST2, MAST4, MATCAP1, MATCAP2, MATN1-AS1, MBD3, MBLAC1, MBOAT7, MCAM, MCC, MCCC2,
MCF2L, MCFD2, MCL1, MCM10, MCM4, MCTS2, MCUB, MDC1, MDH1B, MDH2, MDK, ME1, MEA1, MECP2, MECR, MED1, MED12, MED15, MED17, MED20, MED21, MED28, MED8, MEF2C, MEF2C-AS1,
MEFV, MEIS3, MESD, METAP2, Metazoa_SRP, METRNL, METTL13, METTL25B, MFAP2, MFF, MFF-DT, MFHAS1, MFN2, MFSD1, MFSD11, MFSD12, MFSD2B, MGAT3, MGAT3-AS1, MGAT4B, MGAT5B, MGRN1, MGST3, MIB2, MICAL2,
MICALL1, MICOS10, MICOS10-DT, MIDEAS, MIDN, MIGA2, MILIP, MILR1, MIMS1, MINCR, MINDY2, MINDY2-DT, MIOX, MIR1183, MIR1207, MIR1208, MIR1250, MIR1293, MIR1302-8, MIR130AHG, MIR142HG, MIR155HG, MIR193BHG, MIR194-1, MIR219A1,
MIR30B, MIR3178, MIR3189, MIR34AHG, MIR3611, MIR3646, MIR3681HG, MIR375, MIR3926-2, MIR3945HG, MIR4276, MIR4425, MIR4434, MIR4435-2, MIR4435-2HG, MIR4456, MIR4458HG, MIR4510, MIR4654, MIR4706, MIR4710, MIR4733, MIR4754, MIR4999, MIR5093,
MIR550B1, MIR5690, MIR5700, MIR587, MIR6133, MIR6508, MIR6731, MIR6737, MIR6782, MIR6801, MIR6855, MIR6860, MIR760, MIR7849, MIR7974, MIR7976, MIR9-1HG, MIR942, MIS18A, MITF, MIX23, MLKL, MMP11, MMP19, MMP24OS,
MMP9, MNMIP1, MPDU1, MPG, MPO, MPP1, MPP3, MPPE1, MPRIP, MPZ, MRFAP1, MROH1, MROH8, MRPL10, MRPL34, MRPL40, MRPL46, MRPL55, MRPS15, MRPS18A, MRPS18B, MRPS18C, MRPS24, MRPS25, MRTFA,
MS4A3, MSANTD2, MSANTD3, MSANTD4, MSH2, MSH5, MSRB1, MST1, MT2A, MTERF3, MTHFD1L, MTHFD2, MTHFR, MTMR2, MTMR4, MTRR, MUC12-AS1, MVB12B, MXD1, MXD3, MXRA7, MYADM, MYC, MYDGF, MYEOV,
MYG1, MYH2, MYH9, MYL12A, MYL2, MYL5, MYL6, MYL6B, MYL6B-AS1, MYO15B, MYO18B, MYO1B, MYO1F, MYO5B, MYO9B, MYOF, MYOM3, NAA10, NAA15, NAA16, NAA35, NAB2, NACA, NADK, NAF1,
NAIF1, NAMPT, NAMPT-AS1, NANOS3, NAP1L1, NAP1L4, NAPG, NAPSA, NAV2, NAXD-AS1, NBEAL1, NBEAL2, NCBP3, NCF2, NCF4, NCF4-AS1, NCOA7, NCOR2, NCR1, NCSTN, NDEL1, NDRG1, NDRG3, NDRG4, NDST1,
NDUFA12, NDUFA5, NDUFB2, NDUFB5, NDUFB7, NDUFV2, NDUFV2-AS1, NDUFV3, NEAT1, NEDD4L, NEK2, NEK6, NEMP1, NEU1, NF1, NFAT5, NFATC1, NFE2, NFE4, NFIA, NFIL3, NFKB1, NFKBIE, NFKBIL1, NFYC,
NGEF, NGLY1, NHEJ1, NHERF2, NIBAN2, NINJ2, NIPAL1, NKAIN1, NKG7, NKPD1, NKTR, NLK, NLRP2, NLRX1, NME1, NME1-NME2, NMRAL1, NMRAL2P, NNMT, NOAZFP, NOL11, NOL12, NOL7, NOL9, NOM1,
NOP10, NOP16, NOP58, NOP9, NOS3, NOSTRIN, NPAS1, NPL, NPLOC4, NPR1, NPTN, NQO2, NQO2-AS1, NR1D1, NR1D2, NR1H2, NR1I3, NR4A3, NR6A1, NRBF2, NRBP1, NREP, NRP2, NSMAF, NSMCE1-DT,
NSMCE2, NSRP1, NSUN4, NT5DC2, NT5DC3, NTMT1, NUBPL, NUCKS1, NUDT18, NUDT3, NUF2, NUMA1, NUP153, NUP188, NUP210L, NUP214, NUP43, NUP54, NUP98, NUSAP1, NUTM1, NXN, OBSL1, OCIAD1, ODAPH,
OGDH, OGFOD2, OGT, OOSP1P1, OPN4, OR1X1P, OR1X5P, OR56A1, OR7E14P, ORC1, OSBPL7, OSGIN1, OSM, OSR2, OTUD3, OTUD6B, OTUD6B-AS1, OVGP1, OXSM, P2RX6, P2RY6, P4HA2, PABIR3, PABPC4, PACC1,
PACRG, PACSIN1, PACSIN2, PADI4, PAEP, PAEPP1, PAK1, PALD1, PALM3, PAN2, PANK4, PAPLN, PARL, PARN, PARP10, PARP12, PARVA, PARVB, PARVG, PAX8, PAXBP1, PAXBP1-AS1, PBRM1, PBX1, PCAT19,
PCBP1-AS1, PCBP2, PCGF1, PCGF5, PCID2, PCIF1, PCLAF, PCMT1, PDAP1, PDE1B, PDE2A, PDE4A, PDE7B-AS1, PDGFA, PDK2, PDLIM1, PDLIM4, PDLIM5, PDLIM7, PDP1, PDPK1, PDSS2, PDXK, PDZK1, PDZK1IP1,
PEAK1, PES1, PEX5, PFDN1, PFKFB1, PFKFB2, PFKFB4, PFKP, PFN1, PFN2, PGAP2, PGAP3, PGDP1, PGK1, PHACTR1, PHACTR4, PHB2, PHF12, PHF19, PHF8, PHLDA2, PHLDB1, PHTF1, PHYHIP, PI16,
PI4KA, PICALM, PIGR, PIH1D1, PIK3AP1, PIK3C2B, PIK3CD, PIK3CD-AS2, PIK3R1, PIM1, PIM3, PINX1, PIP5K1C, PIPOX, PIR, PISD, PITPNC1, PITPNM2, PITX1-AS1, PIWIL2, PKD1L2, PKIG, PKM, PKMP3, PKP3,
PLA2G6, PLAAT4, PLAT, PLAU, PLAUR, PLB1, PLCG1, PLCXD1, PLD1, PLD3, PLEC, PLEKHA7, PLEKHB2, PLEKHG4, PLEKHG4B, PLEKHG5, PLEKHJ1, PLEKHM1, PLEKHN1, PLEKHO1, PLG, PLK1, PLK3, PLPP3, PLTP,
PLXNA4, PMPCA, PNISR, PNMT, PNP, PNPLA1, PNPLA6, PNRC2, POC1A, POLA2, POLD4, POLK, POLL, POLM, POLR1G, POLR1H, POLR1HASP, POLR2B, POLR2F-AS1, POLR2M, POM121C, POP4, POR, POU2F3, PPA2,
PPCDC, PPFIBP1, PPM1F, PPP1R10, PPP1R13B, PPP1R13L, PPP1R14B, PPP1R14B-AS1, PPP1R18, PPP1R37, PPP1R42, PPP1R7, PPP2CB, PPP2R1A, PPP2R2A, PPP2R2C, PPP2R5B, PPP4R1, PPP6R1, PRC1, PRCC, PRCD, PRDM1, PRDM10, PRDM11,
PRDX1, PRECSIT, PRKCE, PRKCH, PRKDC, PRKG2-AS1, PRMT9, PRNP, PRORP, PROSER2, PROX2, PRP4K, PRPF38A, PRPSAP1, PRR5L, PRR9, PRRC1, PRXL2C, PSAP, PSAT1, PSMA5, PSMC2, PSMC5, PSMC6, PSMD1,
PSMD11, PSMD2, PSMD5, PSMD6-AS1, PSMD9, PSME2, PSORS1C1, PSTPIP2, PTCD1, PTCH1, PTGES3, PTMA, PTOV1, PTP4A2, PTPA, PTPN1, PTPN22, PTPN23, PTPN23-DT, PTPRF, PTPRH, PTPRN, PTS, PTTG1, PURB,
PVT1, PXN, PXT1, QPCT, QPCTL, QTGAL, R3HDM2, R3HDM2-DT, RAB11A, RAB11B, RAB11B-AS1, RAB11FIP5, RAB13, RAB17-DT, RAB1A, RAB34, RAB3A, RAB3D, RAB4B, RAB5IF, RAB7A, RAB7B, RABGAP1L, RABGAP1L-DT, RABGEF1,
RABGEF1P1, RAD52, RAET1L, RAI14, RALB, RALGAPB, RAN, RAPGEF3, RASA2-IT1, RASGEF1B, RASGEF1C, RASIP1, RASL10B, RASSF4, RBBP4, RBBP5, RBM25, RBM7, RBMXL1, RBPJ, RBSN, RC3H1, RC3H1-DT, RC3H2, RCAN1,
RCC1, RDH10-AS1, RDH13, RDM1, RDUR, RDX, RELN, REPIN1, RERE, RETREG2, REXO2, RFESD, RFFL, RFT1, RFX2, RGS2, RGS3, RGS4, RGS5, RGS9, RHBDF1, RHBDL3, RHEB, RHOBTB2, RHOBTB3,
RHOC, RHOG, RHOQ, RHOT1, RHPN2, RIC8A, RIC8B, RIF1, RIIAD1, RIMKLA, RIMOC1, RIMS1, RINT1, RLF, RMC1, RMI2, RMND1, RN7SKP11, RN7SKP110, RN7SKP119, RN7SKP168, RN7SKP190, RN7SKP192, RN7SKP235, RN7SKP241,
RN7SKP276, RN7SKP91, RN7SL126P, RN7SL2, RN7SL237P, RN7SL26P, RN7SL36P, RN7SL371P, RN7SL380P, RN7SL454P, RN7SL477P, RN7SL600P, RN7SL635P, RN7SL672P, RN7SL735P, RN7SL738P, RNA5SP122, RNA5SP131, RNA5SP152, RNA5SP219, RNA5SP240, RNA5SP242, RNA5SP243, RNA5SP324, RNA5SP429,
RNA5SP44, RNA5SP486, RNA5SP85, RNASE1, RNASE7, RNASEL, RND1, RNF10, RNF11, RNF123, RNF139, RNF139-DT, RNF145, RNF175, RNF182, RNF183, RNF212B, RNF214, RNF215, RNF217, RNF224, RNF32-DT, RNF43, RNF44, RNMT,
RNPEPL1, RNU1-108P, RNU1-19P, RNU2-35P, RNU5A-8P, RNU5B-4P, RNU5D-1, RNU5F-1, RNU6-1039P, RNU6-1068P, RNU6-107P, RNU6-1131P, RNU6-1160P, RNU6-1231P, RNU6-169P, RNU6-193P, RNU6-268P, RNU6-293P, RNU6-29P, RNU6-316P, RNU6-40P, RNU6-425P, RNU6-44P, RNU6-501P, RNU6-554P,
RNU6-564P, RNU6-689P, RNU6-707P, RNU6-793P, RNU6-821P, RNU6-89P, RNU6-951P, RNU6-992P, RNU6-993P, RNU7-1, RNU7-124P, RNU7-84P, RNVU1-2, RNVU1-23, RNY1P10, RNY1P9, RNY3P11, RO60, ROCK2, RP1L1, RPA2, RPAP3, RPL10, RPL13AP27, RPL14,
RPL17P30, RPL17P41, RPL17P46, RPL23A, RPL23AP77, RPL24, RPL26P13, RPL3, RPL30P12, RPL31P43, RPL36AP14, RPL37, RPL5, RPL5P28, RPL7AP20, RPL7AP60, RPL7AP83, RPL7L1, RPL7P25, RPL8P5, RPL9P24, RPN2, RPP21, RPRD1B, RPS11,
RPS12, RPS13P4, RPS15AP29, RPS18P3, RPS20, RPS26, RPS2P37, RPS4X, RPS5, RPS6KA1, RPS8, RPSAP2, RRAGC, RRAGC-DT, RRAS, RRAS2, RRM2, RRP1, RSBN1, RSPH14, RSRC2, RTBDN-AS1, RTL10, RTL9, RTN3,
RTN4, RTN4R, RUVBL2, RXRB, RYR3, S100A10, S100A11, S100A13, S100A16, S100A2, S100A3, S100A5, S100Z, SACK1A, SACK1G, SAMD4A, SAMD7, SAMM50, SAMSN1, SAMSN1-AS1, SAP30BP, SAP30BP-AS1, SARAF, SAT1, SATB2,
SATB2-AS1, SAXO2, SAXO5, SBDS, SBNO2, SBSN, SCAMP4, SCARA5, SCARB1, SCARF1, SCARNA16, SCARNA17, SCFD1, SCG3, SCG5, SCLT1, SCMH1, SCNN1D, SCOC, SCRT2, SCUBE1-AS1, SCUBE2, SCYL3, SDAD1P1, SDCBP2,
SDCBP2-AS1, SDCCAG8, SDF2, SDF2L1, SDHAP2, SDSL, SEC14L1, SEC14L2, SEC23B, SEC24D, SEC31A, SEC31B, SEC61B, SECISBP2L, SELENOH, SELENOT, SEM1, SEMA3B, SEMA5A, SEMA5B, SEPTIN1, SEPTIN5, SEPTIN7P1, SEPTIN7P13, SEPTIN7P2,
SEPTIN9, SERINC3, SERP1, SERPINA1, SERPIND1, SERPINE1, SERTAD2, SERTAD3, SERTAD3-AS1, SESN2, SET, SETD1A, SETD5, SF3A2, SFN, SFPQ, SFR1, SFT2D1, SFT2D3, SFTPA2, SFTPC, SGK1, SGK2, SGMS1, SGMS2,
SGSM3, SH2D1B, SH2D5, SH2D6, SH3BGR, SH3BGRL3, SH3BP2, SH3RF1, SH3RF2, SHC1, SHC4, SHISAL1, SIAH2, SIGLEC17P, SIGLECL1, SIK3, SIRT5, SIRT7, SKA1, SKAP2, SLAIN2, SLAMF7, SLAMF9, SLC11A2, SLC12A6,
SLC12A8, SLC16A5, SLC1A3, SLC20A2, SLC22A11, SLC22A23, SLC22A4, SLC22A5, SLC24A2, SLC25A12, SLC25A22, SLC25A25, SLC25A28, SLC25A29, SLC25A3, SLC25A33, SLC25A37, SLC25A45, SLC26A4, SLC26A8, SLC28A3-AS1, SLC2A12, SLC2A14, SLC30A5, SLC35A2,
SLC35A3, SLC35A4, SLC35B2, SLC35B4, SLC35D4, SLC35G2, SLC36A1, SLC38A2, SLC38A2-AS1, SLC38A8, SLC39A13, SLC39A14, SLC3A2, SLC41A2, SLC45A4, SLC49A3, SLC49A4, SLC4A1, SLC4A3, SLC50A1, SLC51B, SLC5A6, SLC66A1, SLC67A1, SLC6A12,
SLC6A6, SLC6A8, SLC8B1, SLC9A1, SLC9A3P2, SLC9A6, SLC9A8, SLC9D1, SLCO2B1, SLEAR, SLFN12, SLMAP, SLU7, SLX9, SMAD3, SMAD7, SMAGP, SMARCA2, SMARCA4, SMARCAL1, SMARCC1, SMCO4, SMG6, SMIM10, SMIM13,
SMIM14, SMIM2-AS1, SMIM3, SMIM36, SMKR1, SMTN, SMYD3, SMYD3-AS1, SNAP47, SNCG, SND1, SNHG17, SNHG20, SNHG21, SNHG26, SNHG32, SNORA26, SNORA74B, SNORC, SNORD101, SNORD114-11, SNORD114-12, SNORD114-13, SNORD114-15, SNORD114-16,
SNORD114-18, SNORD114-19, SNORD114-20, SNORD114-21, SNORD114-22, SNORD114-23, SNORD114-24, SNORD114-26, SNORD114-28, SNORD114-29, SNORD114-31, SNORD114-5, SNORD15B, SNORD17, SNORD37, SNORD38A, SNORD38B, SNORD3J, SNORD43, SNORD48, SNORD52, SNORD54, SNORD70, SNORD70B, SNORD93,
SNRNP48, SNU13, SNX29, SNX29P2, SNX5, SNX8, SOCS5, SORBS1, SORBS3, SORD, SORD2P, SORT1, SOX6, SP100, SP140L, SP6, SPACA5, SPAG1, SPAG5, SPARC, SPATA12, SPATA2, SPATS2, SPC24, SPCS2,
SPDYC, SPEG, SPHK1, SPINK13, SPIRE1, SPIRE2, SPMIP8, SPOCD1, SPOCK2, SPOP, SPPL2A, SPRED2, SPRR3, SPSB1, SPTA1, SPTBN4, SPTBN5, SPTY2D1, SQLE, SQSTM1, SRC, SRD5A3, SREBF1, SREBF2, SRP68,
SRP72, SRP9, SRPX2, SRRM1, SSBP3, SSC5D, SSH1, SSMEM1, SSUH2, SSX2IP, ST14, ST6GALNAC4, ST6GALNAC4P1, ST7-AS1, ST7-OT4, STAC3, STAG2, STAMBP, STAR, STARD10, STARD4, STARD4-AS1, STARD7, STARD8, STAT5B,
STAT6, STAU1, STAU2, STIM1, STK3, STK36, STK40, STMN4, STON2, STPG1, STRA6, STRC, STRN4, STT3A, STT3A-AS1, STX12, STX18-AS1, STX1A, STX4, STXBP1, STXBP3, STXBP5-AS1, STYXL1, SUCLA2, SULT2B1,
SULT6B1, SUMO1, SUN1, SUN3, SUPT5H, SUSD1, SUSD4, SWI5, SYF2, SYN1, SYNE2, SYNJ1, SYNPO, SYT12, SYTL1, SYTL2, TAC1, TACC2, TACO1, TACR2, TAF10, TAF13, TAF1D, TAFA2, TAGLN2,
TAL1, TALDO1, TANGO2, TARS2, TBC1D1, TBC1D10A, TBC1D10B, TBC1D22A, TBC1D25, TBC1D5, TBCD, TBL1X, TBPL1, TBX18, TCEA2, TCEAL8, TCEANC, TCF12, TCF4, TCF7, TCFL5, TCIRG1, TCP11, TCP11L2, TCTN1,
TDP1, TDP2, TEAD1, TEC, TECPR2, TEDC1, TEKT5, TENT4A, TEX26-AS2, TEX46, TF, TFAP2D, TFE3, TFEB, TFF1, TFPI2, TFRC, TGFBI, TGFBRAP1, TGIF1, TGIF2, TGILR, TGM5, TH2LCRR, THADA,
THAP2, THAP8, THAP9, THAP9-AS1, THBS2, THBS4, THEM6, THOC1, TIAM2, TICAM2, TIE1, TIMM21, TIMM50, TINAGL1, TINF2, TIPIN, TIPRL, TJAP1, TJP1, TJP3, TK2, TKFC, TLR1, TLR6, TM2D1,
TM4SF19, TMBIM1, TMC6, TMCC2, TMCC3, TMCO2, TMCO6, TMED1, TMED6, TMED7, TMED7-TICAM2, TMEM100, TMEM105, TMEM109, TMEM116, TMEM120B, TMEM127, TMEM130, TMEM132A, TMEM143, TMEM144, TMEM156, TMEM160, TMEM161A, TMEM161B,
TMEM170A, TMEM18, TMEM181, TMEM183A, TMEM184A, TMEM192, TMEM198, TMEM205, TMEM209, TMEM217, TMEM253, TMEM259, TMEM273, TMEM30A-DT, TMEM39B, TMEM41B, TMEM51, TMEM51-AS1, TMEM59, TMEM63A, TMEM63B, TMEM65, TMEM72-AS1, TMEM97, TMIGD3,
TMOD3, TMPPE, TMPRSS11BNL, TMPRSS11F, TMPRSS4, TNFAIP3, TNFRSF10B, TNFRSF10B-AS1, TNFRSF10C, TNFRSF21, TNFRSF8, TNFRSF9, TNIK, TNK2, TNPO1, TNPO2, TNRC6A, TNRC6B, TNRC6C, TNS1, TNS3, TNXB, TOMM40, TOP1MT, TP53,
TPBGL, TPD52L1, TPK1, TPM3, TPM4, TPP1, TPST1, TRA2B, TRAC, TRAF2, TRAF3IP2, TRAF3IP2-AS1, TRAJ7, TRAK1, TRAK2, TRAPPC1, TRAPPC14, TRAPPC3, TRBV10-3, TRBV20-1, TRBV30, TRCR1, TRGV5, TRGV7, TRIB1,
TRIDDENT, TRIM2, TRIM27, TRIM29, TRIM34, TRIM39, TRIM5, TRIM54, TRIM63, TRIM65, TRIM9, TRIO, TRIP12, TRIP4, TRIP6, TRPC4AP, TRPV2, TRPV3, TRUB2, TSC2, TSEN54, TSLIG1, TSPAN1, TSPAN10, TSPAN18,
TSPAN4, TSPYL4, TSR1, TSR2, TTC1, TTC39A, TTC39C, TTC7B, TTI2, TTLL1, TTPAL, TUBA1C, TUBA3FP, TUBA4A, TUBA4B, TUBAL3, TUBB2A, TUBB3, TUBD1, TUBGCP3, TUSC3, TWF2, TXN, TXNDC15, TXNIP,
TXNL1, TXNRD1-AS1, TXNRD2, UBA5, UBA6, UBA6-DT, UBAC2, UBALD1, UBAP1, UBC, UBE2B, UBE2H, UBE2V1, UBE2V1P4, UBLCP1, UBP1, UBR1, UBR3, UBR4, UBR5, UBXN10, UBXN11, UBXN4, UBXN6, UCA1,
UCHL5, UCKL1, UCN2, UFD1-AS1, UFM1, UGDH, UGDH-AS1, UIMC1, ULBP2, UMPS, UNC13D, UNC5CL, UNKL, UPP1, UQCRH, UQCRQ, URM1, UROD, USF1, USO1, USP10, USP14, USP2, USP2-AS1, USP3,
USP34, USP35, USP36, USP39, USP45, USP53, USP54, USP7, UTP11, UTP25, UTP4, VAC14, VAMP2, VAMP4, VAPA, VARS1, VARS2, VASP, VAT1, VCP, VILL, VIM, VMP1, VOPP1, VPS25,
VPS39, VPS51, VPS9D1-AS1, VRK3, VTA1, VTCN1, VTRNA1-1, VTRNA1-2, VTRNA1-3, VWA1, VWA5A, VWA5B2, VXN, WASF2, WBP1, WBP1LP1, WDR1, WDR12, WDR19, WDR26, WDR37, WDR4, WDR43, WDR45, WDR59,
WDR62, WDR7, WDR77, WDR81, WEE1, WFDC1, WFDC3, WHRN, WNK4, WNT3, WRAP53, WSB2, WT1, WWC2-AS1, XIRP1, XPC, XPNPEP1, XPNPEP2, XPO6, XPOT, XRCC1, XRRA1, XXYLT1-AS2, XYLT1, YAP1,
YBX3, YES1, YIF1B, YIPF1, YJU2B, YKT6, YOD1, YPEL3, YPEL4, YPEL5, YTHDC1, YTHDC2, YTHDF2, YTHDF3, YWHAG, YWHAZ, Y_RNA, Z82244.2, ZBED5, ZBED8L, ZBP1, ZBTB17, ZBTB2, ZBTB35, ZBTB37,
ZBTB38, ZBTB43, ZBTB47, ZBTB49, ZC3H12A, ZC3H12D, ZC3H4, ZCCHC7, ZCCHC8, ZDHHC14, ZDHHC4, ZDHHC5, ZEB1, ZEB2, ZEB2-AS1, ZFP91, ZFR, ZFYVE16, ZFYVE27, ZGLP1, ZKSCAN1, ZKSCAN3, ZMYM6, ZMYND10, ZMYND8,
ZNF138, ZNF165, ZNF175, ZNF182, ZNF217, ZNF235, ZNF25, ZNF25-DT, ZNF260, ZNF266, ZNF274, ZNF280A, ZNF280D, ZNF3, ZNF321P, ZNF326, ZNF382, ZNF438, ZNF449, ZNF48, ZNF512, ZNF513, ZNF517, ZNF526, ZNF564,
ZNF586, ZNF587B, ZNF593, ZNF608, ZNF623, ZNF638, ZNF652-AS1, ZNF668, ZNF674, ZNF674-AS1, ZNF7, ZNF74, ZNF75D, ZNF76, ZNF764, ZNF77, ZNF771, ZNF775, ZNF821, ZNF862, ZNF888, ZNF892, ZNRF3-AS1, ZP3, ZSCAN25,
ZSCAN31, ZSCAN9, ZSWIM5, ZYX, ZZEF1
